Organism: Rattus norvegicus
Source: Alliance of Genome Resources disease annotations
Evidence codes: IEA electronic annotation

Associated genes (2):
- Ano5 (anoctamin 5): implicated via orthology, IEA based on ANO5 (Hsa)
- Cav3 (caveolin 3): implicated via orthology, IEA based on CAV3 (Hsa)

Disease: isolated elevated serum creatine phosphokinase levels
An inherited metabolic disorder characterized by elevated serum creatine kinase levels in the absence of muscle weakness or other symptoms that has material basis in in some cases in heterozygous mutation in the CAV3 gene on chromosome 3p25.3.
Identifier: DOID:0111338
Synonyms: CPK, ELEVATED SERUM; Creatine Phosphokinase, Elevated Serum; idiopathic hyperCKemia; isolated hyperCKemia
Parent terms: is a autosomal dominant disease; is a inherited metabolic disorder
